GO term: vestibular receptor cell development
Species: Mus musculus
Database: Gene Ontology annotations
Description: The process whose specific outcome is the progression of a vestibular receptor cell over time, from its formation to the mature structure. Cell development does not include the steps involved in committing a cell to a specific fate.
Identifier: GO:0060118
Synonyms: vestibular hair cell development
Parent terms: is a inner ear receptor cell development; part of vestibular receptor cell differentiation
Child terms with annotated genes: vestibular receptor cell morphogenesis (2)
Aspect: biological process
Evidence codes: IMP mutant phenotype

Genes annotated directly (1):
- Grxcr1 (glutaredoxin, cysteine rich 1): involved in, IMP PMID:11276175

Further genes annotated to more specific terms (2):
- Pls1 (plastin 1 (I-isoform))
- Ptprq (protein tyrosine phosphatase receptor type Q)
